Organism: Homo sapiens
Source: Rat Genome Database disease ontology annotations
Evidence codes: EXP inferred from experiment; IAGP association of genotype and phenotype

Genes annotated directly (1):
- TBCE (tubulin folding cofactor E): EXP from CTD PMID:12389028; IAGP from ClinVar; IAGP from OMIM; 4 more

Disease: hypoparathyroidism-retardation-dysmorphism syndrome
A syndrome characterized by permanent parathyroid hormone (PTH) deficiency, hypocalcemia, hyperphosphatemia, facial anomalies, and psychomotor retardation that has material basis in homozygous or compound heterozygous mutation in the TBCE gene on chromosome 1q42.3.
Identifier: DOID:0060348
Synonyms: congenital hypoparathyroidism associated with dysmorphism, growth retardation, and developmental delay; HRDS; HRD syndrome; Hypoparathyroidism with short stature, mental retardation, and seizures; Sanjad-Sakati syndrome
Parent terms: is a autosomal recessive disease; is a intellectual disability; is a hypoparathyroidism; is a visual epilepsy; is a syndrome; is a osteochondrodysplasia; is a Growth Disorders; is a Multiple Abnormalities
